Organism: Homo sapiens
Source: Enrichr library Virus-Host PPI P-HIPSTer 2020
Set type: human proteins that interact, or are predicted to interact, with a virus or viral protein
Resource: http://phipster.org/

Genes (12):
SFN, GRB2, YWHAH, STAT3, YWHAG, YWHAZ, YWHAB, YWHAQ, ARHGEF4, YWHAE, SRC, STAT1

Gene list: Human rhinovirus A54 2A
